Organism: Danio rerio
Source: FishEnrichr library GO Biological Process 2018
Set type: genes annotated to a Gene Ontology biological process

Genes (51):
- arrb2a (arrestin, beta 2a)
- arrb2b (arrestin, beta 2b)
- atraid (all-trans retinoic acid induced differentiation factor)
- cdk1 (cyclin dependent kinase 1)
- cdk11b (cyclin dependent kinase 11B)
- cdk2 (cyclin dependent kinase 2)
- cirbpa (cold inducible RNA binding protein a)
- cirbpb (cold inducible RNA binding protein b)
- clocka (clock circadian regulator a)
- cry1b (cryptochrome circadian regulator 1b)
- dazap1 (DAZ associated protein 1)
- foxh1 (forkhead box H1)
- fubp1 (far upstream element binding protein 1)
- lbhl (LBH regulator of WNT signaling pathway, like)
- lhx2b (LIM homeobox 2b)
- LOC568955
- mak (male germ cell-associated kinase)
- mapk10 (mitogen-activated protein kinase 10)
- mapk11 (mitogen-activated protein kinase 11)
- mapk12a (mitogen-activated protein kinase 12a)
- mapk12b (mitogen-activated protein kinase 12b)
- mapk14a (mitogen-activated protein kinase 14a)
- mapk14b (mitogen-activated protein kinase 14b)
- mapk9 (mitogen-activated protein kinase 9)
- msantd1 (Myb/SANT-like DNA-binding domain containing 1)
- msi1
- msi2a (musashi RNA-binding protein 2a)
- msi2b (musashi RNA-binding protein 2b)
- nr1d1 (nuclear receptor subfamily 1, group d, member 1)
- pabpc1b (poly A binding protein, cytoplasmic 1 b)
- prdm10 (PR domain containing 10)
- rbm14b (RNA binding motif protein 14b)
- rbm24a (RNA binding motif protein 24a)
- rbm24b (RNA binding motif protein 24b)
- rbm28 (RNA binding motif protein 28)
- shha (sonic hedgehog signaling molecule a)
- si:ch211-113e8
- slirp (SRA stem-loop interacting RNA binding protein)
- srpk1a (SRSF protein kinase 1a)
- srpk1b (SRSF protein kinase 1b)
- srpk2 (SRSF protein kinase 2)
- srpk3 (SRSF protein kinase 3)
- tardbp
- tardbpa (TAR DNA binding protein a)
- tob1a (transducer of ERBB2, 1a)
- tob1b (transducer of ERBB2, 1b)
- zbtb35 (zinc finger and BTB domain containing 35)
- zfp64 (zinc finger protein 64 homolog (mouse))
- zgc:165603 (zgc:165603)
- zgc:171775 (zgc:171775)
- znf507 (zinc finger protein 507)

Gene list: regulation of macromolecule metabolic process (GO:0060255)
